Organism: Sus scrofa
Source: Gene Ontology annotations
Aspect: biological process
Evidence codes: IEA electronic annotation

Genes annotated directly (1):
- TNFAIP3 (TNF alpha induced protein 3): involved in, IEA

GO term: B-1 B cell homeostasis
The process of regulating the proliferation and elimination of B cells of the B-1 subset such that the total number of B-1 B cells within a whole or part of an organism is stable over time in the absence of an outside stimulus. B-1 B cells are a distinct subset of B cells characterized as being CD5 positive, found predominantly in the peritoneum, pleural cavities, and spleen, and enriched for self-reactivity.
Identifier: GO:0001922
Synonyms: B-1 B lymphocyte homeostasis; B-1 B-cell homeostasis; B-1 B-lymphocyte homeostasis
Parent terms: is a B cell homeostasis
